ZNF449 (zinc finger protein 449)
Homo sapiens, ChEA3 tissue library, lung

Content: genes co-expressed with the factor in samples of this tissue

Co-expressed genes (300):
BBS10, ELMOD2, MTIF2, SMARCAD1, OTUD6B, SOCS4, ZNF112, GOPC, ARHGAP12, RNF20, CHM, PHB1P13, ZDHHC17, FASTKD1, SF3B1, WASHC4, SKIC3, RALGAPB, AC005019.2, BTAF1, PMS2, SLF2, DYNC1LI2, GOLGA5, TCERG1,
HEATR1, PPWD1, RPL39P36, KIAA0753, RPS26P13, MYSM1, NOL8, CYCSP12, LYARP1, MAP4K3, PSME3IP1, RP4-613B23.5, RBM45, MTRNR2L9, PLRG1, PRPF39, ZNF280C, RPS6KC1, ZBTB33, TRPC1, CMTR2, GTF2E1, DDX42, ECPAS, HSPE1P4,
PTPDC1, TULP3, C11orf98P1, COX4I1P1, SPIN3, ZNF343, ZMYM1, CHIC1, GIGYF2, ATP5MGP4, WRN, POLR2B, ZNF248, OGT, ABRAXAS2, AC018892.3, ATR, TAF1B, NOL11, MKLN1, ELP1, ANKRA2, CAPN7, TRAPPC11, TCF12,
THOC2, COG3, SPIN1, FAM114A2, TRMT61B, MIER3, PIK3R4, U2SURP, RP11-317B17.3, GUF1, RP11-334A14.2, LRRC40, CUL5, IMPACT, SDAD1, CARNMT1, FBXW8, RANBP2, RABEP1, PAXBP1, TIGAR, USO1, SLC4A7, RP11-210N13.1, EXOC1,
ZFR, INVS, LARP4, PRRC1, RPL17P37, ZBED8L, RAD50, XPO4, APPBP2, TYW1B, SEC31A, ETAA1, RBAK, USP45, HCFC2, PHF21A, SNRNP48, SLC30A9, RP11-59K5.1, ZNHIT6, PRPF40A, CEP290, AC093162.3, CYCSP46, MICU3,
WASHC5, PRPF3, AC068831.11, RP3-477M7.6, ZNF510, LRP6, YTHDC2, HMGB1P15, UTP14A, SUPT20H, CUL4B, FAF2, AF196972.3, INTS8, AC098817.5, HSPE1P20, RPS3AP33, EXOC6B, UTP15, GLE1, CBLL1, SLC25A46, BDP1, CCNT2, TNPO1,
SRSF1, EFR3A, ZZZ3, RBM12B, RPL17P1, ZNF146, HMGN2P31, SMAD5, RLIM, PDCD11, RP11-1259L22.2, VTI1BP4, CREBZF, OGA, PKN2, WDR75, LTN1, POLA1, RPL35P4, DCUN1D4, SCFD1, MON2, TATDN2P2, GCFC2, GTF3C3,
FAM86MP, INTS2, KIF3A, AC016142.1, AC104981.1, AL133335.1, FBXO38, PUM3, DNAJC14, CAMK2D, COPA, ADH5, CKMT2, ENTPD4, TEX10, RBMS2P1, MAP10, TAF2, ZNF12, GNAI1, IGKV1OR2-2, TMEM161B, LIMA1, TIPIN, PTER,
ELP3, DNAJC13, RP4-612C19.1, NUFIP2, ZSCAN23, TWF1P1, TNKS, ZNF398, TASOR2, ERBIN, TTC3, BBS4, EIF4B, HNRNPA1P61, LAMB1, CRYBG3, PDSS1, ZNF691, ATRX, DHX15, POLR3F, HSPE1P18, ATAD1, RIF1, ALS2,
UBE4A, ZNF782, ALDH18A1, GOLGA4, C5orf34, FAM199X, SEC24B, EXOC4, FNBP4, INTS14, EPRS1, FSBP, FOXJ3, RMP64, WDR35, CWC22, FAN1, SPAG9, ITGB1, BIVM-ERCC5, DDX31, ASXL2, ZNF507, MTFR1, LARS1,
RPE, CHD8, URI1, HP1BP3, UFL1, RIOX2, HPS3, CLTC, NOC3L, ANGPTL2, HNRNPU, AC104843.4, PDS5A, BIRC6, BBS7, MRPL45P1, IBTK, RNF169, SRBD1, ZFP62, PCDHGA7, DCAF8, TCAF1, RTTN, MAK16,
RRAGB, BRD8, FAP, MMGT1, MMS19, MFSD8, VPS45, DHX29, STX2, ERCC6L2, SS18, ORC3, RPL5P7, RAD54B, PREPL, SMC5, PTCD3, INTS4, TRIM37, ZNF300, PLEKHA8, SMC6, AP3B1, FOCAD, AHI1
